Leukemia_Bal05_10genes
Homo sapiens, GeneSigDB

Table 3 Expression of apoptotic and anti-apoptotic genes in PHA/IL-2 activated CD4+ T-cells and acutely HTLV-1 transformed CD4+ T-cells

Tissue: Leukemia
Study organism: Human
Platform: Custom cDNA Array
Source paper: PMID 15896717, Table31

Genes (9):
AKT2 BIRC3 BNIP3 BCL2 CFLAR BNIP3L DAD1 BCL2L1 CASP8
